# PMC7789881-table1.xlsx-DM-pathogenic Genes DMPK

Organism: Homo sapiens
Source: Enrichr library Rummagene kinases
Set type: gene sets mined from supplementary tables of open-access papers
Resource: https://rummagene.com/

Genes (747):
ERBB2 SERPINA6 APAF1 TERT EPHX2 CYP2C18 MMP3 VAV1 GLI1 CELA1 NMUR2 GPR174 OPRK1 RPS6KA2 HDAC6 CHAT HIF1AN MAPK8 OPRM1 MMP2 CYP2C19 PIK3CA CAMK2B NDUFB11 CYP19A1
NLRP1 PIM1 MBNL2 CPA1 NDUFB3 GNG2 NDUFB9 SLC12A2 AMY1B KLF5 UGT2B10 NDUFS6 KLK1 CA9 INSR SPHK2 TAS2R31 ALOX15 SLC22A3 CDC25B TAS2R46 STAT3 SIGMAR1 NDUFS4 TAS2R45
CISD1 HTR5A EPHA2 SMAD3 FYN XPO1 ALPI SLC28A3 GRK1 VRK2 ST6GAL1 COMT ERBB4 CES3 PIK3CG CTSV PDCD4 CAMK2D PPARG UGT2B4 CXCR1 PIN1 SQLE PTPN2 MAPK14
RARB KDM1A ESRRA CTBP2 ATP2A1 ABCG2 CNR2 PDE1A KRAS ADRA2C LDLR LDHA FFAR1 CREBBP CTSS TAS1R1 FFAR4 IKBKB TAS2R30 GSR ADRA1A NOS3 HSP90AA4P PGD NDUFA1
CA6 NDUFA13 GUSB TNFRSF1A FUT7 FDFT1 CNR1 ALPP CHRNA7 HCAR2 SLC6A14 HDAC11 UBLCP1 HMGCR GLI2 NDUFS3 SELL KDM4E LGALS1 DUSP3 GPR183 KCNK3 CREM BCL2 ATP1A2
CAMKK1 SLC5A3 PPM1A SHH CDK18 TPMT DAPK1 CSNK2A3 ERBB3 EPHB3 KDR SLC6A3 F2 HDAC4 TNNT2 NDUFV2 SENP2 MMP13 RPA1 CYP17A1 GPT DRD4 TUBB3 PLCG2 GSTA3
GSTM1 BACE1 NQO2 PON1 HRH3 MAOA ATP1A3 GSTK1 GHSR SLC5A10 CCR6 DRD2 LGALS8 GGPS1 CYP26B1 UGT2B28 ACHE ADORA3 PLA2G5 CCNE1 NQO1 HPGDS PRKDC SLC6A4 LPAR3
NOS2 KDM4A NSD2 DHH APEX1 KCNA6 KDM4F PPARD EDNRB AKR1B15 TAS2R50 CDK2 PRKCE ACLY CHRM3 ADH1C DPYD NDUFC2 AOX1 RXRB ENPP2 CYP2A13 PARP1 ABCC4 SLC10A1
HDAC3 HTR1A NDUFA3 PDE1B NDUFS8 SLC6A5 XDH NEU3 MTNR1A ASAH1 TNKS RXRG GSK3A PTPN6 ACVR2A FTO TRPV1 APP SENP8 MT-ND5 TNNI3 PRSS3P2 SLC15A1 ESRRB LRP6
YES1 SLC22A1 PLA2G4A DRD5 KCNB1 HNF4A SLC16A3 TBXAS1 KCNN4 CYSLTR1 CALM1 CYP2A7 AMY1C ADRA1D IMPDH1 SENP1 AKR1C2 PGA3 TDP1 ALOX15B MMP27 MLYCD NCOR1 HCAR3 CD81
ATIC RELA ATP6V1B1 PTGS1 CES2 NDUFS7 SLC16A1 DBH MT-ND3 TAS2R33 NR3C1 LGALS3 CYP24A1 CYP51A1 KDM2B GSTA5 PDK3 ADORA2A AMY2B MAPK11 DNM1 GRIK1 L3MBTL3 KLK14 NOS1
AKR1C3 NDUFS1 ADRA2B AR CCNE2 SRC PLA2G4C IKBKG LCN2 ADORA2B MAPT BCL2L1 EPHX1 NDUFA8 CHRM1 ALDH1B1 ABCB1 PTGS2 TOP2B PTPRC PLCG1 NR1H3 NDUFS5 F3 AVPR2
CDK14 AKR1B1 MMP10 MCL1 FNTA ANPEP AKT1 TAS2R43 CYP27A1 EPHA1 CYP27B1 MGLL HTR2C SLC5A1 LGALS9 SRD5A1 RARG CAPN1 GABRR1 PRSS1 GSK3B CA1 LCK ABCC1 PYGL
SMPD2 GPT2 TCF4 MT-ND6 LCT NDUFS2 KCND3 FABP6 KCNK2 CHRM2 MPO CES1 NDUFA10 KCNA10 GLI3 SLC5A2 PRKCH P4HB NFE2L2 HDAC10 PGR PTGIR CHRM5 NDUFB2 HDAC1
CDC25C ENPEP TAS2R36 PLA2G4B PRKCG EPAS1 ALDH1A2 PAM CDK5 CTSB KCNA7 SLC6A2 PGA4 HTR2A PRKCD NR1H4 CTSG HKDC1 CAMK2G KCNA5 AMY1A BBOX1 RARA IL2 POLM
HSPA1A PRTN3 SRD5A2 AKR1C4 CYP2A6 CAPN2 ATP1A1 ABCB4 PLAUR ALDH2 HSD11B2 GFPT1 STAT1 GBA1 RHOA CD4 HDAC7 PTPRF SIRT5 CA4 SREBF1 FAAH ACP1 SOAT2 AHR
BCHE MT-ND1 FUCA1 ADH7 UGT2B17 NFKB1 PTPN1 RDH8 ABCC2 GSTA1 STAT4 CXCR2 TRPM2 NDUFB7 SLC18A3 MMP9 ADH1B DHODH MDH1 NDUFV1 CTSH RBBP7 FUT4 CSNK2A1 SHBG
SLC5A4 STAT2 HAO1 CDK4 NPC1L1 PKN1 TNF PLA2G2D JUN CES1P1 TLR4 LTA4H RPS6KB2 MAOB CCND1 S1PR3 ADORA1 GLB1 CRYZ NR4A1 RIPK1 CTRB1 MET AKR1C1 RNPEP
AMY2A PIK3CD PLA2G10 PRSS3 KAT5 CYP4F3 NAAA FABP2 BACE2 ACVR2B IHH GPR35 NR1H2 NR4A2 FABP1 GFER CYP1A2 ALOX12 ODC1 NUAK1 RNASEH1 ATP2A2 GABBR1 NDUFB8 KLK5
FGF1 VEGFA LTB4R VLDLR NLRP3 KCNK9 PTPRS PAX8 POLB IL1B ADRA2A NDUFAF3 CYP1A1 MMP12 EGFR FABP12 CCNB1 CHRFAM7A PTPN13 ACP3 CYP2D6 CDKL5 PRKCQ SLC37A4 CTSL
IGF1R KCNA3 TDP2 EZH2 CCR4 PRKCA ATP12A GLO1 TUBA4A ALK FGB LRP8 FEN1 FLT3 FABP5 PIK3CB MITF HTR1B CA3 NDUFAF4 TACR1 NDUFA11 FABP3 PDE10A ADH1A
LIG1 HDAC8 PHLPP2 TAS2R19 NDUFAB1 PTPRD PTGER3 FOLH1B RBBP4 PGF AXL KCNMA1 THRA HTR2B RBP4 CREB1 KDM4B ADRA1B MT-ND2 ACE2 EP300 IDE HDAC9 AKR1A1 G6PD
KCNA1 THRB CTDSP1 KCNN1 POLA1 S1PR5 PAOX TACR2 MTNR1B SLC8A1 MAPK10 KMO LPAR1 ABCB11 NDUFB6 NEK2 NOD1 NR3C2 PTAFR PIK3R1 TAS2R20 PLA2G1B NR0B1 SELP SLC9A1
LGALS9B POLI CDK3 ERN1 PIM3 FABP5P3 ELANE KCNA2 SREBF2 HDAC2 NOX4 CA5A PDK4 GNB1 ELAVL1 PRSS2 P2RY14 ALOX5 KDM4C CYP1B1 CPT2 DSTYK LGALS4 UCHL1 FABP4
NDUFAF1 NOX1 SPHK1 ATP4A GRK6 AKR1B10 TDO2 KAT2B CYP2D7 BCL2L2 CDK17 SPTLC1 DNM2 HSD17B1 SLC25A20 LSS EPHB1 TLR9 CA2 FOLH1 LAP3 SUZ12 EPHA7 AURKB MB
GPBAR1 IL6 ATF1 MMP1 SPTLC2 NDUFC2-KCTD14 CSNK2A2 MIF PRKCB DRD1 PARP10 SI SLC10A2 CBR3 NDUFB4 SLC16A7 ESR1 GRIK2 OPRD1 BAZ2B GPR50 CMA1 CHRNA5 CDK6 ALDH1A1
PHGDH NDUFA5 PTPN7 FOS EPHB2 CBR1 ALPG CA7 PTGER4 TOP1 PIP5K1C CAMK4 TRPV4 CDC25A SLC5A11 ST3GAL1 PLA2G2A VDR SLC12A5 CDK5R1 EDNRA GPR84 SNCA TYR GC
SLC2A1 ESR2 S1PR1 NDUFV3 FGF2 ACVR1 CDK1 FGR UGT2B15 LGALS9C MBNL1 CCNA2 RXRA KDM6B TLR2 HDAC5 S1PR2 MMP15 CTSK JMJD7-PLA2G4B MMP20 HSD11B1 CTRB2 SLC12A1 MT-ND4L
JUND HSPA5 NDUFAF2 CHUK NDUFA7 ABCC3 NDUFB10 GNAI1 BAZ2A MDH2 FRK PTGER2 DMPK GSTA2 RORC PTGFR LPAR2 SLC22A6 NDUFA6 IMPDH2 UGT2B11 TBXA2R ST3GAL3 ATP1A4 ERAP1
HIF1A DNM3 PGA5 POLK PTK2 KDM4D DYRK1A RORA CYP2C9 PPARA KYNU PLG SLC7A5 MAPK9 UGT2B7 UGCG HSP90AA1 MT-ND4 GSTM5 DRD3 MAK TTR

Study: PMC7789881
